hyperostosis
Danio rerio, Alliance of Genome Resources disease annotations

A bone remodeling disease that results in an abnormal growth of located in bone.

Identifier: DOID:205
Synonyms: Bone Hypertrophies; Bone Hypertrophy; Hyperostoses; hypertrophy of bone
Parent terms: is a bone remodeling disease
Child terms with annotated genes: sclerosteosis (2); SOST-related sclerosing bone dysplasia (1); Worth syndrome (1); exostosis (10); Caffey disease (5); Paget disease of bone (23); diffuse idiopathic skeletal hyperostosis (2)
Evidence codes: IEA electronic annotation

Associated genes (2):
- gja1a (gap junction protein alpha 1a): implicated via orthology, IEA based on GJA1 (Hsa)
- gja1b (gap junction protein alpha 1b): implicated via orthology, IEA based on GJA1 (Hsa)

Further genes annotated to more specific terms (43):
- anxa11a (annexin A11a)
- anxa11b (annexin A11b)
- col1a1a (collagen, type I, alpha 1a)
- col1a1b (collagen, type I, alpha 1b)
- egf (epidermal growth factor)
- ext1a (exostosin glycosyltransferase 1a)
- ext1b (exostosin glycosyltransferase 1b)
- ext1c (exostoses (multiple) 1c)
- ext2 (exostosin glycosyltransferase 2)
- extl3 (exostosin like glycosyltransferase 3)
- fam111a.1 (FAM111 trypsin like peptidase A, tandem duplicate 1)
- fam111a.2 (FAM111 trypsin like peptidase A, tandem duplicate 2)
- gh1 (growth hormone 1)
- hnrnpa1a (heterogeneous nuclear ribonucleoprotein A1a)
- hnrnpa1b (heterogeneous nuclear ribonucleoprotein A1b)
- hnrnpa3 (heterogeneous nuclear ribonucleoprotein A3)
- hnrnpaba (heterogeneous nuclear ribonucleoprotein A/Ba)
- igf1 (insulin like growth factor 1)
- inpp5d (inositol polyphosphate-5-phosphatase D)
- lrp4 (low density lipoprotein receptor-related protein 4)
- lrp5 (low density lipoprotein receptor-related protein 5)
- msi1b (musashi RNA binding protein 1b)
- msi2a (musashi RNA-binding protein 2a)
- msi2b (musashi RNA-binding protein 2b)
- optn (optineurin)
- pfn1 (profilin 1)
- psmc5 (proteasome 26S subunit, ATPase 5)
- pth1r (parathyroid hormone 1 receptor)
- ptpn11a (protein tyrosine phosphatase non-receptor type 11a)
- ptpn11b (protein tyrosine phosphatase non-receptor type 11b)
- slc29a1a (solute carrier family 29 member 1a)
- slc29a1b (solute carrier family 29 member 1b)
- sost (sclerostin)
- sqstm1 (sequestosome 1)
- tbce (tubulin folding cofactor E)
- tnfa (tumor necrosis factor a (TNF superfamily, member 2))
- tnfb (tumor necrosis factor b (TNF superfamily, member 2))
- tnfrsf11a (tumor necrosis factor receptor superfamily, member 11a, NFKB activator)
- tnfrsf11b (tumor necrosis factor receptor superfamily, member 11b)
- vcp (valosin containing protein)
- zgc:136908 (zgc:136908)
- znf687a (zinc finger protein 687a)
- znf687b (zinc finger protein 687b)
